# LRL_317, allen brain

Organism: Homo sapiens
Source: Human Reference Atlas ASCT+B tables
Organ: allen brain
References: Siletti, Kimberly et al. 2022. "Transcriptomic diversity of cell types across the adult human brain." bioRxiv. https://doi.org/10.1101/2022.10.12.511898; https://doi.org/10.1101/2022.10.12.511898

Gene markers (4):
BMP5 LINC00836 RP11-321P16.3 RP11-46H14.1

Located in: pons
